Disease: Autoimmune Lymphoproliferative Syndrome, Type V
Species: Rattus norvegicus
Database: Rat Genome Database disease ontology annotations
Description: An autosomal dominant complex immune disorder characterized by autoimmune thrombocytopenias and abnormal lymphocytic infiltration of nonlymphoid organs, including the lungs, brain, and gastrointestinal tract, resulting in enteropathy. (OMIM)
Identifier: DOID:9007445
Synonyms: ALPS5; AUTOIMMUNE LYMPHOPROLIFERATIVE SYNDROME DUE TO CTLA4 HAPLOINSUFFICIENCY; CHAI; CTLA4 HAPLOINSUFFICIENCY WITH AUTOIMMUNE INFILTRATION; CTLA4-RELATED CONDITION; IDAIL
Parent terms: is a autoimmune lymphoproliferative syndrome
Evidence codes: ISO sequence orthology

Genes annotated directly (1):
- Ctla4 (cytotoxic T-lymphocyte-associated protein 4): ISO from OMIM; ISO from ClinVar PMID:16199547; ISO PMID:25329329
